Organism: Homo sapiens
Source: miEAA, miRPathDB GO Biological process mature

microRNAs (41):
- hsa-miR-148a-3p
- hsa-miR-34c-5p
- hsa-miR-193b-3p
- hsa-miR-1297
- hsa-miR-30a-5p
- hsa-miR-34a-5p
- hsa-miR-595
- hsa-miR-92a-3p
- hsa-miR-155-5p
- hsa-miR-26a-5p
- hsa-miR-4447
- hsa-miR-4472
- hsa-miR-20a-5p
- hsa-miR-6885-5p
- hsa-miR-363-3p
- hsa-miR-328-5p
- hsa-miR-641
- hsa-miR-5003-5p
- hsa-miR-6755-5p
- hsa-miR-203a-5p
- hsa-miR-300
- hsa-miR-223-3p
- hsa-miR-215-5p
- hsa-miR-125b-5p
- hsa-miR-106a-5p
- hsa-miR-21-5p
- hsa-miR-212-3p
- hsa-miR-23b-3p
- hsa-miR-574-3p
- hsa-miR-192-5p
- hsa-miR-25-3p
- hsa-miR-3659
- hsa-let-7a-3p
- hsa-miR-3617-5p
- hsa-miR-663a
- hsa-miR-449a
- hsa-miR-185-5p
- hsa-miR-410-3p
- hsa-miR-125a-5p
- hsa-miR-376c-3p
- hsa-miR-95-3p

microRNA set: mitotic cell cycle checkpoint
